Organism: Homo sapiens
Source: Probes & Drugs

Targets (16):
- ALOX15 (arachidonate 15-lipoxygenase): biochemical pActivity 5.1
- HPGD (15-hydroxyprostaglandin dehydrogenase): biochemical pActivity 5.15
- ALDH1A1 (aldehyde dehydrogenase 1 family member A1): biochemical pActivity 5.35
- FBXO3 (F-box protein 3): biochemical pActivity 5.2
- ESR1 (estrogen receptor 1): biochemical pActivity 4.79
- FFP: biochemical pActivity 5.5
- MAPT (microtubule associated protein tau): biochemical pActivity 5.1
- PTPN11 (protein tyrosine phosphatase non-receptor type 11): biochemical pActivity 6.0
- TGR: biochemical pActivity 4.9
- HSD17B10 (hydroxysteroid 17-beta dehydrogenase 10): biochemical pActivity 5.5
- RORC (RAR related orphan receptor C): biochemical pActivity 4.65
- ALOX12 (arachidonate 12-lipoxygenase, 12S type): biochemical pActivity 4.65
- PKM (pyruvate kinase M1/2): biochemical pActivity 4.4
- KDM4E (lysine demethylase 4E): biochemical pActivity 5.1
- RECQL (RecQ like helicase): biochemical pActivity 4.55
- THRB (thyroid hormone receptor beta): biochemical pActivity 4.45

Compound: PD233412
